Organism: Homo sapiens
Source: Harmonizome dataset COMPARTMENTS Text-mining Protein Localization Evidence Scores
Set type: cellular component
Association: protein-cellular component associations from automated text-mining of biomedical literature
Measurement: association by text-mining

Genes (100):
TTN, MYBPC3, MYBPC2, MYLK, MYOM2, TPM1, MYOM1, MYL12A, NEB, MYBPH, UNC45B, MYH6, OBSCN, CALD1, CALM3, CALM2, CALM1, VPREB1, TNNT2, DNAH8, MYL2, FN1, MYH11, MYBPC1, MYH3,
LRRC39, MYH2, GSN, MYH8, TRIM55, VCL, AMPD3, TMOD1, ACTG2, AMPD1, AMPD2, MGAM, NEURL2, TNNI3, GMEB1, MYLK3, MLC1, TSGA10, USP13, TRIM32, MYL3, MYH7, MISP, MYOM3, SLC3A2,
MYH1, NEBL, TRIM63, DHX40, TPM2, MYH9, ACTG1, DMD, ACTA2, HSP90AA1, ACTA1, ZRANB2, STK17B, ITPA, YIPF1, SMYD1, ATE1, ACTB, ZC3H12D, TMEFF2, FEN1, SMURF1, MEI1, MNS1, NUAK1,
NUAK2, FHL2, FBXO32, POTEI, ACT, POTEF, OAZ3, GDF11, S100A4, SYNPO2, SLC25A16, MYO6, MYLK2, PTMS, PFN1, MYO5A, DNM2, PFKM, FABP9, PURB, PMP2, MYOG, BBOX1, FHL1, MYOD1

Set: myosin filament
A protein complex containing myosin heavy chains, plus associated light chains and other proteins, in which the myosin heavy chains are arranged into a filament. (Gene Ontology, GO_0032982)
